Organism: Drosophila melanogaster
Source: FlyBase phenotype annotations (phenotypic class, or the anatomical structure affected)

Genes whose perturbation gives this phenotype (1):
- Poxn (Pox neuro): Poxn<70> PMID:11277402

Phenotype: mesothoracic les3 neuron
Sensory neuron innervating the mesothoracic lateral Kolbchen of the embryo/larva (Dambly-Chaudiere and Ghysen, 1986).
Identifier: FBbt:00002114
Parent terms: is a mesothoracic neuron; is a les3 neuron; is a mesothoracic anterior fascicle neuron
